Organism: Homo sapiens
Source: Harmonizome dataset dbGAP Gene-Trait Associations
Set type: trait
Association: gene-trait associations curated from genetic association studies
Measurement: genetic association by data aggregation from genome-wide association and other genetic association studies

Genes (58):
- ERG (ETS transcription factor ERG)
- ITGA4 (integrin subunit alpha 4)
- CDK6 (cyclin dependent kinase 6)
- NAALAD2 (N-acetylated alpha-linked acidic dipeptidase 2)
- STXBP6 (syntaxin binding protein 6)
- ACKR1 (atypical chemokine receptor 1 (Duffy blood group))
- KIDINS220 (kinase D interacting substrate 220)
- CHP2 (calcineurin like EF-hand protein 2)
- DSCAM (DS cell adhesion molecule)
- NEIL2 (nei like DNA glycosylase 2)
- ABCB9 (ATP binding cassette subfamily B member 9)
- OGFOD2 (2-oxoglutarate and iron dependent oxygenase domain containing 2)
- FGGY (FGGY carbohydrate kinase domain containing)
- PITPNM2 (phosphatidylinositol transfer protein membrane associated 2)
- PSD3 (pleckstrin and Sec7 domain containing 3)
- TGFA (transforming growth factor alpha)
- EEPD1 (endonuclease/exonuclease/phosphatase family domain containing 1)
- EGFLAM (EGF like, fibronectin type III and laminin G domains)
- PLCL1 (phospholipase C like 1 (inactive))
- SLC24A3 (solute carrier family 24 member 3)
- VRK1 (VRK serine/threonine kinase 1)
- CCND3 (cyclin D3)
- DPP10 (dipeptidyl peptidase like 10)
- DPYD (dihydropyrimidine dehydrogenase)
- ANGPT1 (angiopoietin 1)
- FAM184A (family with sequence similarity 184 member A)
- GLIS3 (GLIS family zinc finger 3)
- UNC5C (unc-5 netrin receptor C)
- PLCL2 (phospholipase C like 2)
- ENPP1 (ectonucleotide pyrophosphatase/phosphodiesterase 1)
- TRA (T cell receptor alpha locus)
- TSPAN5 (tetraspanin 5)
- TP53TG1 (TP53 target 1)
- JAKMIP1 (janus kinase and microtubule interacting protein 1)
- ABL1 (ABL proto-oncogene 1, non-receptor tyrosine kinase)
- ZNF567 (zinc finger protein 567)
- EHD4 (EH domain containing 4)
- RAB7A (RAB7A, member RAS oncogene family)
- RGR (retinal G protein coupled receptor)
- MAD1L1 (mitotic arrest deficient 1 like 1)
- RELN (reelin)
- ADARB1 (adenosine deaminase RNA specific B1)
- NGFR (nerve growth factor receptor)
- PTPRD (protein tyrosine phosphatase receptor type D)
- CROT (carnitine O-octanoyltransferase)
- FBXO11 (F-box protein 11)
- MYO10 (myosin X)
- SEZ6L (seizure related 6 homolog like)
- TUSC3 (tumor suppressor candidate 3)
- NOS1AP (nitric oxide synthase 1 adaptor protein)
- SGMS1 (sphingomyelin synthase 1)
- SLC35D4 (solute carrier family 35 member D4)
- ARSB (arylsulfatase B)
- CACNA1I (calcium voltage-gated channel subunit alpha1 I)
- TEKT5 (tektin 5)
- IGSF10 (immunoglobulin superfamily member 10)
- LRRK2 (leucine rich repeat kinase 2)
- RPH3A (rabphilin 3A)

Gene list: Neutrophils
